Organism: Homo sapiens
Source: Enrichr library Rummagene transcription factors
Set type: gene sets mined from supplementary tables of open-access papers
Resource: https://rummagene.com/

Genes (388):
A2M, ABCA9, ABI3BP, ADAM12, ADAMTS2, ADAMTS9, ADAMTSL3, ADCY2, ADGRF5, ADGRL2, ADH1A, ADH1B, ADH1C, ADIPOQ, AGA, AGT, AK3, ALDH1A2, ALPK1, ANGPT1, ANGPTL4, ANTXR1, APLP2, APOE, APP,
APPL2, AR, ARHGAP42, ARHGEF9, ARRDC4, AS3MT, ASAH2, ATP13A3, B3GALNT1, BGN, BICC1, BMP4, BMP5, BMP6, BMPR2, C1S, C6, CALD1, CALHM5, CALU, CAMK2N1, CBLN1, CBR3, CCDC88A, CCN2,
CCN5, CD302, CDC42BPA, CDH11, CDH2, CDK14, CFB, CFH, CHL1, CHRDL1, CLDN1, CLDN12, CLEC2D, CLMP, CLU, CNNM1, COL12A1, COL8A1, COLEC12, CP, CRIM1, CRTAP, CSF1, CSMD1, CTNND1,
CTSK, CTSL, CTSV, CX3CL1, CXCL12, CXCL14, CXCL9, CYP1B1, DACT1, DAPK1, DCBLD2, DDIT4L, DDR2, DENND2B, DIPK1A, DLC1, DLG5, DLX5, DOCK6, DOCK7, DPEP1, DSE, DST, EBF1, EBF3,
EDNRA, EEPD1, EFEMP1, EFNA5, EGFR, EMP2, ENAH, ENPP3, ENPP4, ENPP5, EPAS1, EPDR1, ERLIN2, ERRFI1, ESM1, ETV1, EYA1, EYA4, FADS3, FAH, FAM114A1, FAM13A, FAM174B, FAM20A, FAP,
FAT1, FAT4, FBLN5, FBN1, FGD6, FGF7, FGFR2, FHL2, FKBP9, FLRT2, FMO1, FMO2, FOXC1, FRK, FRMD6, FXYD1, GAA, GAB1, GAS6, GDPD2, GGT5, GHR, GJA1, GKAP1, GLI3,
GLIS2, GNAI1, GNAO1, GPC4, GPM6B, GPR50, GPX3, GPX8, GRB14, GREM1, GSTM2, HEYL, HMGCLL1, HOXA5, HOXC6, HPGD, HSPA13, IBSP, ID3, IFT43, IGFBP3, IGFBP4, IGFBP5, IGSF10, IL1R1,
IL34, IL7, IMPACT, IRS1, ISLR, ITGA1, ITGA11, ITGA9, ITGAV, KALRN, KCNIP3, KIRREL1, KNG1, LACC1, LAMA4, LAMB1, LAMC1, LBP, LDAF1, LEPR, LGALS3BP, LIFR, LIMCH1, LIX1L, LOX,
LOXL1, LPL, LPP, LRP1, LTBP1, LTBP2, LUZP1, MAGED1, MAOB, MAP3K12, MAP4K3, MARCKS, MARK1, MDK, MEIS2, MERTK, MID2, MME, MMP11, MMP13, MMP14, MRAS, MTSS2, MXRA8, MYL9,
MYO1B, NAV1, NCKAP1, NEDD4, NF1, NFAT5, NFIB, NICN1, NID1, NLGN2, NLRC5, NPTN, NR1D2, NRBP2, NRP1, NRP2, NUAK1, NYNRIN, OAT, OBSL1, OGN, OLFML2A, OLFML2B, OLFML3, OSMR,
P2RX4, P2RY14, P3H2, P3H4, PALLD, PALM2AKAP2, PAM, PAPPA, PARVA, PAWR, PCOLCE, PDE7B, PDGFRA, PDGFRB, PDK4, PHEX, PHLDB2, PLA2R1, PLAGL1, PLEKHH2, PLPP3, PLXDC2, PLXNA2, PODN, PODNL1,
POLK, PON3, PORCN, PPFIBP1, PRDX4, PRKAA2, PRKG1, PRRX1, PTCH1, PTCHD1, PTGFR, PTH1R, PTPN13, PTPN14, PTPRD, PTPRG, PTPRM, RAB23, RAI14, RBMS3, RBPJ, RBPMS, RCN3, RGS16, RND3,
ROBO1, RRAS, RSPO2, RSPO3, RTN4RL1, RUNX1, RUNX2, S1PR3, SATB2, SCN1B, SDC2, SEMA5A, SEMA6D, SERINC1, SERPINE2, SERPING1, SETBP1, SFRP1, SFRP4, SGCD, SGCE, SH3D19, SH3PXD2A, SIX1, SLC16A2,
SLC25A36, SLC26A7, SLC27A6, SLC38A6, SLC5A3, SLC6A6, SLIT2, SLIT3, SNAI2, SNED1, SNX33, SOAT1, SOCS2, SOCS3, SORBS2, SPON1, SRPX, SRPX2, STARD13, STEAP4, STK39, STOX2, SULF1, SVEP1, SYDE1,
SYNE2, SYNGAP1, TAF9B, TCF7L1, TCF7L2, TEAD1, TENT5A, TGFB1I1, TGFB3, TGFBR3, TLE2, TLR4, TMEM176A, TMEM176B, TMEM47, TNC, TNFRSF19, TNS3, TPM1, TRARG1, TSPAN12, TSPAN17, TSPAN6, TTC39B, UBR1,
VASN, VCAM1, VEGFC, VEZT, VSNL1, WDR86, WIF1, WLS, ZBTB20, ZCCHC14, ZFHX4, ZNF260, ZNF423

Gene list: PMC10202654-mmc3.xlsx-MSC markers-COMMON MSC MARKERS MSC
Study: PMC10202654
